Eomes (eomesodermin)
Mus musculus, TFLink, small- and large-scale evidence

Targets (401):
Lsm14b, Ulk4, B4galt5, Cacna2d2, Ly6g6e, Nkx2-2, Mlc1, Magi1, Asap1, Tcp11, Cfap251, Ctla2a, Anapc1, Acsf3, Mettl15, Eef1akmt4, Zfp62, Pafah2, P2rx3, Rap1gap2, Mrpl15, 1700028K03Rik, Ttc8, Bicc1, Foxp1,
Plxnd1, Col15a1, Cckar, Coro1c, Sez6, Celf2, Pdzrn4, Thtpa, D16Ertd472e, Nsg2, Itih2, Rbm19, Orc4, Gramd1b, Ebf1, Wdr31, Zfp608, Dipk1a, Scimp, Zcchc7, Rpia, Emx2, Aqp11, Trgj2, Lhx9,
Zbtb38, Bcl9, Mff, Vgll4, Ctla4, Lgals3, Cd93, Ripk2, Lmo3, 5530401A14Rik, Nfic, Gaa, Atp13a2, Asb4, Nfix, Foxg1, Rgs3, Fbxo30, Prrt1, Cpsf6, Ifngr2, Coprs, Soat2, Ass1, Vwa5a,
Atp1a2, Susd3, Ccdc163, Pou2f1, Gga3, Hsp90b1, Ush2a, Izumo1, Plekha6, Bbs9, Galk2, Fam170b, Nsd3, Cdk14, Vdac2, Dnah5, Zfhx4, Sh3kbp1, Sipa1l3, Sox2, Fam53b, Ighj2, Prf1, Nfia, Dmrta1,
Amz2, Gm10549, Il16, Cabp1, Gtpbp8, Samd3, Mid1, Pan3, Usp39, Lhx2, Tbr1, Shisa5, Cep120, Tmem258, Clec12a, Rcan3, Prkcb, Gzmb, Med27, Sertad4, Ksr1, Madd, Cacna2d1, Efna1, Ccng2,
Rcor2, Ripor2, Dclk1, Pax6, Dynlt5, Klhl6, Sesn2, Cln3, Cwc22, Abhd14a, Cfap61, Mef2c, Foxp2, Nacc2, Scn2a, Ica1, Tspan2, Ece2, Meis2, Chd3, Eomes, Cntn2, Azi2, Pea15a, Optc,
Ccdc73, Myt1l, Actn4, Cmtr1, Sntb2, Runx1t1, Nck2, Ncstn, Naif1, Ddit4l, Mfap4, Calm3, Apbb2, Cds2, St18, Cdon, Cadm3, Icos, Rbm25, Gar1, Vwa3a, Nrep, Ipmk, Msh3, Ppfia1,
Clca3a2, Pigz, Palld, Gm13889, Elmo2, Nup210, Chodl, Scrt2, Dlgap2, Pmpcb, Dll3, Gfra1, Rpn2, Bcar3, Disp3, Gse1, Mtif2, Slc38a8, Ampd3, Gem, Krtap14, Tiam1, Cltc, Lcp2, Stam,
Gas7, Tnik, Ncam1, Sh3bgrl, Cux2, Mapre2, Itgbl1, Cdkl4, B3galt5, Ppm1j, Ptk2, Vangl2, 1700012A03Rik, Lman1, Mbnl1, Pitpnm2, Slc39a8, Acot10, Rgs13, Tcf4, Nol4l, Bhlhe22, Plcxd3, Col19a1, Psd3,
Dgkz, Slc28a3, Elavl4, Ube2e2, Il17a, Smarcd3, Gucy1b2, Sntg1, Efcab6, Clvs1, Zfp41, Syt7, Zbtb12, Pde1a, Rorc, Mdga1, Cuedc1, Brpf3, Apobr, Krit1, Or12j3, Lig1, Drc8, Zfp827, Cttn,
Srrm4, Pdzrn3, Hdac9, Ssbp3, Maml3, Ralgapa2, Abtb3, Nectin3, Hlcs, Atxn2l, Man2b2, Sidt2, Trim44, Btf3l4, Mgat1, Kdm5b, Ankrd10, Hpca, Gpm6b, Klre1, Creb5, Dlx1, Calm2, Cnp, Slc10a6,
Frem1, Lemd1, Palmd, Harbi1, Gprin1, Hes6, Mcub, Gm9881, Myo1h, Tmub1, Icam2, Pard3, Mesp1, Ap1g1, Lrrc28, Dlg4, Lnpep, Wfdc21, Rnf13, Npsr1, Cdk2ap1, Neb, Lrig1, Prdm8, Niban2,
Neurod2, Nap1l5, Ylpm1, Wwc1, Gadd45g, Pou3f2, Trib1, Slc29a1, Dnaja1, Lrpprc, Ighj1, Sppl2a, Tom1l2, Ppfibp1, Gm10837, Rgs8, Nwd1, Rnpep, Cacna1e, Fam32a, Fgfr4, Nuak2, Ankrd6, Dmrta2, Lrrtm2,
Abcb9, Pacsin3, Cdc73, Arhgef10l, Dnajc1, Tmem163, Tnfrsf9, Slx4, Sgms1, Trdn, Ank3, Gm11541, Trp53rka, Itk, Dtx1, D7Ertd443e, Usp31, Hmgn2, Neurod6, Atxn7l2, Jtb, Ifrd1, Atp6v1e2, Esd, Zbtb18,
Plcg1, Nufip2, Pde1c, Cd84, Rimbp2, Dhrs9, Frzb, Dct, Spag9, Adnp, Por, Calm1, Gpr161, Txk, Gm5447, Auts2, Myt1, Trbv12-1, Jmjd1c, Ncald, Stxbp6, Npc1, Zbtb49, Pphln1, Oasl2,
Synj2, Rgcc, Dnajb5, Kdm2b, Grp, Atp8b1, Agtpbp1, Rwdd3, Tec, Tfap4, Npm2, Prkar1a, Emp1, Alg8, Mre11a, Nol4, Tnrc18, Atp8b5, 4933427D14Rik, Ppp2r1b, Mmachc, Cep295nl, Tbk1, Pip5k1b, Map2k6,
Fnbp1l
